phosphatidylcholine-retinol O-acyltransferase activity
Sus scrofa, Gene Ontology annotations

Catalysis of the reaction: a 1,2-diacyl-sn-glycero-3-phosphocholine + all-trans-retinol--[retinol-binding protein] = a 2-acyl-sn-glycero-3-phosphocholine + an all-trans-retinyl ester + apo--[retinol-binding protein]. Recognizes the substrate both in free form and when bound to cellular-retinol-binding-protein, but has higher affinity for the bound form.

Identifier: GO:0047173
Parent terms: is a acyltransferase activity, transferring groups other than amino-acyl groups
Aspect: molecular function
Evidence codes: IBA biological aspect of ancestor; IEA electronic annotation

Genes annotated directly (1):
- LRAT (lecithin retinol acyltransferase): enables, IEA; IBA
